Organism: Rattus norvegicus
Source: Rat Genome Database disease ontology annotations
Evidence codes: ISO sequence orthology

Genes annotated directly (2):
- Faslg (Fas ligand): ISO from ClinVar PMID:28492532
- Tlr8 (toll-like receptor 8): ISO from OMIM

Disease: immunodeficiency 98
A combined T cell and B cell immunodeficiency that is characterized by recurrent infections associated with lymphoproliferation and autoinflammation in the first decade of life and that has material basis in hemizygous mutation in the TLR8 gene on chromosome Xp22.
Identifier: DOID:0061068
Synonyms: IMD98; inflammation, neutropenia, bone marrow failure, and lymphoproliferation caused by TLR8; INFLTR8; X-linked immunodeficiency 98 with autoinflammation
Parent terms: is a X-linked recessive disease; is a combined T cell and B cell immunodeficiency; is a Hereditary Autoinflammatory Diseases
